# yolk plasma

Organism: Homo sapiens
Source: Harmonizome dataset COMPARTMENTS Text-mining Protein Localization Evidence Scores
Set type: cellular component
Association: protein-cellular component associations from automated text-mining of biomedical literature
Measurement: association by text-mining

Discrete structures that partition the water-soluble portion of the yolk of oocytes and ova, which may or may not be membrane enclosed. (Gene Ontology, GO_0060418)

Genes (9):
- CSNK2B (casein kinase 2 beta)
- B2M (beta-2-microglobulin)
- AFP (alpha fetoprotein)
- SEBOX (SEBOX homeobox)
- GPX5 (glutathione peroxidase 5)
- CTSD (cathepsin D)
- GPX4 (glutathione peroxidase 4)
- GPX1 (glutathione peroxidase 1)
- VWF (von Willebrand factor)
